# sympathetic nervous system development

Organism: Homo sapiens
Source: miEAA, miRPathDB GO Biological process mature

microRNAs (3):
hsa-miR-212-3p, hsa-miR-181a-5p, hsa-miR-9-5p
